Organism: Drosophila melanogaster
Source: ChIP-Atlas target genes
Method: ChIP-seq peaks within 5 kb of the transcription start site, averaged over public experiments; at most 1,000 genes are listed

Genes ranked by mean peak score (1000):
ORY, kl-5, Or67c, abd-A, Tollo, eyg, CG32102, CG10616, nolo, eEF2, toe, mub, upd2, CG42747, pnut, dpn, CG34217, Tap42, Nnp-1, CG9377, Grx3, CG7560, Sfp65A, CG13300, sc,
comm, Ubx, svp, eya, kni, Awh, chrb, hb, comm2, vn, bap, CG17698, Unc50, CG8043, CG44227, CG33325, CG2991, CG11755, Kr, fj, CG46388, Toll-7, eIF4A, chic, knrl,
sif, lin-28, kay, scyl, H15, ac, odd, mbl, CG43108, ttm2, miple2, miple1, CG32845, HGTX, mam, upd1, CG6023, LanB2, CG13917, ct, slou, trn, ctrip, ZnT41F, CG44439,
bi, cora, CG7137, Abcd3, CG12535, dpp, Gmppb, smp-30, jvl, CG7362, SIFaR, Kr-h1, CG45075, w, zyd, Ntan1, Kr-h2, CG34263, htl, CG43867, Imp, RhoGEF3, sv, Actbeta, Gp150,
mid, nrv2, CG43610, in, Toll-9, CG13247, Oscillin, Lam, Hel25E, THADA, Hers, sdk, CG14015, drm, CCY, Dys, Gbs-70E, CG10479, vir-1, Fam92, CG44141, CG44140, spri, Or85f, FER,
CG7747, Atg9, CG31612, shot, nab, P5CDh1, CG14563, esn, CG3097, cpo, CG32795, CG18269, CG14014, CG12679, PH4alphaNE3, CG31021, CG31019, CG2246, CG44666, CG43711, CG43710, CG43709, CG18063, Cyp18a1, z,
tko, boi, CG18518, CG43861, eIF3f2, Ptr, CG30432, Pde11, stol, Gnpnat, CIA30, CG7601, lama, Klp64D, Cyt-c1, CG46456, dnc, Fcp3C, CG3939, CG18508, l(3)04053, SPoCk, CG7369, Lar, CG46244,
Myc, CG6012, CG31809, rdgA, numb, Nup44A, ACC, smg, CG5087, Act5C, tun, CG8249, lectin-30A, borr, Ggamma30A, px, yellow-e3, yellow-e2, GILT1, Dpm3, KP78b, rl, CG6497, ss, Svil,
ppk8, DIP-alpha, CG2875, AstA-R1, sns, CG8746, fig, CG43255, vtd, Wdr62, KP78a, CG1421, CG11629, Lst, Cdk4, CG34376, CG34288, Sfp70A4, CG43980, Atox1, Pka-R1, l(3)L1231, Hexim, CG3505, Eip93F,
psq, CG1907, Tlk, ph-p, Socs16D, CG6398, CG4116, CG3651, dpr16, Elba3, Elba1, CG3251, mamo, CG15358, Ufd4, Hand, CG6966, kek5, Slu7, Pkc98E, His2A:CG33865, His2A:CG33862, His2A:CG33850, His2A:CG33847, His2A:CG33844,
His2A:CG33841, His2A:CG33838, His2A:CG33835, His2A:CG33832, HDAC4, Tsp96F, SppL, Lnk, Ugt316A1, Sfxn2, Tfb5, SelT, Rtnl1, CG31917, CG14762, Hyccin, CG34195, pyd, His1:CG33852, His1:CG33807, Corp, CG1636, CG15343, twi, CG42741,
alpha-Man-IIb, CG45263, Abd-B, sima, IFT52, Ent2, COX5BL, COX5B, Trmt6, scf, Rac1, Ctr9, Acat2, Nt5a, Uxs, His2B:CG33908, His2B:CG33906, His2B:CG33900, His2B:CG33888, His2B:CG33886, His2B:CG33884, His2B:CG33882, His2B:CG33880, His2B:CG33878, His2B:CG33876,
His2B:CG33874, His2B:CG33872, His2B:CG33870, ERR, Atg18a, Cbl, CG32354, spg, Apc, Kpc2, hrg, Mst77F, COX7AL2, CG10874, siz, Polr3E, His4:CG33909, His4:CG33905, His4:CG33903, His4:CG33901, His4:CG33889, His4:CG33887, His4:CG33885, His4:CG33883, His4:CG31611,
CG10584, CG10581, bero, CG14400, mof, Usp30, CG16721, Pif1A, eRF1, Rbbp5, CG5618, Neto, cad, HP5, Evi5, His1:CG33864, His1:CG33849, His1:CG33846, His1:CG33843, His1:CG33840, His1:CG33837, CG11929, His2B:CG33868, GstZ2, GstZ1,
bsd, CG8407, tacc, CG33189, Topors, CG18605, CG15107, crol, CycY, Ets97D, CG46339, JIL-1, Iyd, Irbp18, Elo68beta, Elo68alpha, CG46439, CG33947, APP-BP1, Fer3, CG6908, CG18765, CG14717, san, ix,
iotaTry, deltaTry, Gr47b, CG30025, CG13202, CG12384, Btk, Abl, TORIP, Kap-alpha1, Ccdc58, CG34116, CG14104, PIG-A, rtv, Dlic, CG32668, Galphao, CG12895, ida, Ubi-p63E, Sc2, Ccz1, Mhcl, Akt,
ranshi, ouib, nom, M1BP, CG8159, Pink1, ND-ASHI, Mcm6, Fum2, Fum1, CG3198, mop, gish, nub, Nek2, ND-MNLL, Ir7g, Ir7f, CG45089, Acat1, His3:CG33866, His3:CG33863, His3:CG33860, His3:CG33857, His3:CG33854,
His3:CG33851, His3:CG33848, His3:CG33845, His3:CG33842, His3:CG33839, His3:CG33836, His3:CG33833, His3:CG33815, His3:CG33812, His3:CG33809, His3:CG33806, His3:CG33803, His3:CG31613, His2B:CG33910, His2B:CG33904, His2B:CG33902, His2B:CG33898, His2B:CG33896, His2B:CG33894, His2B:CG33892, His2B:CG33890, His2A:CG33829, His2A:CG33826, His2A:CG33823, His2A:CG33820,
His2A:CG33817, His2A:CG33814, His2A:CG33808, His2A:CG31618, His1:CG33831, His1:CG33828, His1:CG33825, His1:CG33822, His1:CG33819, His1:CG33816, His1:CG33810, cic, aurB, Stam, Dnz1, Gclc, CG1575, CG31275, qkr54B, mRpS6, kst, Tes, Drsl6, Drsl1, Cpsf100,
Cip4, CG33514, CG14969, r-l, ed, dmrt93B, caup, Fmr1, CAH7, glec, mRpL3, Polr3A, Graf, CG8952, r, Nemp, CG42512, CG32573, l(2)k09848, CG7849, CG12661, ana2, MrgBP, Ggamma1, CG13751,
lbe, phyl, not, bora, Ptp61F, L, CG4174, CG13380, 312, Gpa2, Dfd, flr, Urm1, CG7506, CG10222, ovo, His3:CG33830, His3:CG33827, His3:CG33824, His3:CG33821, His3:CG33818, His1:CG33834, ohgt, mtTFB2, Npc2e,
Fancl, CG12811, CG11722, His1:CG33813, His1:CG33804, His1:CG33801, His1:CG31617, CG43367, wbl, CG33454, CG33453, RpS2, Muc30E, alphaCOP, CG17249, CG13920, CG13919, Bro, grsm, Cyp304a1, CG7381, CG14384, tna, ome, CG17177,
CG13476, ebd1, CG3386, CG17129, Gr63a, Lamtor4, lectin-33A, aub, RpL9, Nup154, ND-49, Ephrin, CG11342, Tsen34, Trl, Mgat4a, CG42507, His4:CG33899, His4:CG33897, His4:CG33895, His4:CG33893, His4:CG33891, CycE, Hsp60D, Hacd2,
egl, CG34105, CG13560, CG12491, mRpS24, kat80, eas, TBC1d7, Prosalpha4, Myo95E, Mfe2, His4:CG33907, Apc2, Antp, par-1, mei-W68, betaTub56D, CG7744, pico, Nup205, Kap3, JMJD7, Cyp1, CalpC, CG9917,
CG34348, CG32579, CG10738, ghi, Nf-YA, CG3529, CG3448, Srg3, Bet3, CG11360, Or43a, ben, CG6761, CG16711, bol, mRpS23, bves, Stt3A, Polr2C, GatC, PolG2, CenG1A, CG33307, stw, Lasp,
Dab, CG43954, Cap-G, CG3955, CG13326, babos, VepD, Sec31, DCTN2-p50, CG8272, CG6044, CG42673, ssh, mah, Nmnat, Rbf, CG16989, gek, enok, Vps45, MBD-like, CG9393, CG9386, BckdhA, AP-1mu,
Hr78, Est-Q, E(spl)m4-BFM, E(spl)m3-HLH, CG7519, CG7202, Sik3, His4:CG33869, CG9922, CG44435, CG44434, CG44433, CG42855, CadN, sbb, CycK, CG42748, Myo10A, CG2145, vg, bbc, SCAP, Poxm, His2B:CG17949, CG14591,
Pif1B, Ir85a, g, fzo, cnc, Lk6, CG8112, CG11151, CG11134, Pbp95, CG3223, CG11052, CG10435, orb, bun, E(spl)mgamma-HLH, E(spl)mdelta-HLH, E(spl)mbeta-HLH, Cdc16, CG6763, CG5510, CG13606, mRpS28, CG5493, CG5327,
CG5323, TAF1C-like, MESK2, His4:CG33881, His4:CG33879, His4:CG33877, Fkbp14, CG46395, Su(z)2, RpLP2, CG33798, Mcr, GEFmeso, CG7536, CG5273, CG5254, CG42697, CG10927, Bsg, Ada3, Ir56c, Ir56b, CG8034, CG16926, CG11007,
isoQC, capt, Tango14, CG5969, CG32428, ball, SPARC, Lerp, IntS12, His2Av, run, ND-B17, Lrch, CLIP-190, beat-Ib, l(3)80Fj, SrpRbeta, CG6511, CG32022, Gmd, CG8892, CG8891, CG3792, CG34126, grnd,
Or88a, CG14357, CG12402, CG10283, TwdlV, Or82a, CG31663, CG7970, Nrt, Sox21b, zfh1, CG33704, spok, mys, fs(1)h, dgt4, cib, brn, Xpac, Nsun2, Hira, CG15478, Sgf29, RpL29, CG9752,
Arms, CG30392, CG10505, mRpL2, Ufd1, NaPi-III, FoxK, sud1, PIG-S, Mink, CG11168, ND-51, Fbw5, CG9147, CG34180, CG34031, CG13994, mirr, CG8728, CG34431, CG34430, CG30380, CG30379, CG1092, pum,
D1, ena, CG6927, CG32772, stai, CG9175, CG2258, brat, Vha55, Snx3, Not10, CG14441, CG14440, sob, apt, CG43815, Vha16-1, Trap1, Bap170, CG46308, CG42810, CG42809, CG42784, Nedd4, Edc3,
vib, Polr2M, CG5250, CG11703, inc, Nmda1, CG14795, AspRS, Cks30A, CG17005, mts, Rack1, CG30389, csw, Unc-76, bchs, CheB38c, CheB38a, CROT, CG9331, CG9021, CG14000, CG12877, robo1, RpLP0-like,
Obp59a, Obp58b, Jra, CG30259, 14-3-3zeta, hh, Sfp78E, RpS13, Pp2A-29B, CSN8, CG7627, CG11248, Als2, Ucp4A, Spt7, CG32554, CG15814, e(r), Uggt, Rad9, Grx1, Dysb, CG6865, CG14074, Blos3,
ova, mthl15, me31B, fand, eEF1delta, SmD3, S-Lap5, Oda, CG6191, CG45088, CCT5, Mef2, CG33144, Atpalpha, Ste12DOR, nuf, nan, pst, caps, Sec63, CTCF, cup, SteXh:CG42398, Galt, CG34310,
CG13771, asrij, YME1L, Ptp99A, MED23, Gmer, CG17715, CG7059, CG13857, CAH8, sqz, eEF1gamma, Nsun5, CG5890, CG5886, CG42359, CG14545, CG11779, Su(var)205, Ssb-c31a, CG8372, CG8360, CG8353, CG8349, Vps26,
Sox15, Pgam5, Pex5, CG3061, CG14817, CG14805, vas, solo, pix, fus, ck, bon, Vha14-1, TfIIS, Swip-1, Srp72, Srp68, Septin2, Pus1, EMC5, Gmppa, CG5644, CG33679, CG30091, CG16953,
CG15170, CG15169, CG13314, Xrp1, Scamp, CG11655, Ahcy, Crtc, CG34251, Alh, CG46385, PIP4K, Mitf, Raf, CG2865, CG2767, woc, CG14262, CG14260, Sox102F, mRF1, kek4, Ski6, CG9426, CG16812,
drpr, Dcr-2, CG6484, CG31121, CG14483, CG11069, by, yellow-f2, yellow-f, CG7518, CG7488, CG44194, CG17327, Remo, CG15743, Rfx, PH4alphaEFB, eIF2D, Slbp, Rh5, Pglym78, CG14511, CG11882, alc, Vti1b

Factor: Elba2 (Early boundary activity 2)
